Organism: Homo sapiens
Source: ChEA3 tissue library, upper GI
Content: genes co-expressed with the factor in samples of this tissue

Co-expressed genes (300):
FKBP5, AOX1, C3, TACR2, ASB5, PRUNE2, SVIL, GPX3, GSN, NIBAN1, TMTC1, SORBS1, ZBTB16, PALLD, PKD1P5, HIPK3, ATL2, C7, LRP1, STON1, VPS13D, KLF9, KCNMA1, FOSL2, ABCC1,
TACC1, CEBPD, PER1, TLN1, ITGAV, ITGA5, PRELP, LAMA2, JCAD, LONRF1, PKD1, ATL3, TEAD1, LAMB2, MYOC, PDSS1P1, GBP2, NR1D1, EPHA7, RP11-958N24.1, DOCK9, CCDC50, PTPRS, VWF, PLXNB1,
TNS1, VIT, FBXO32, ARRDC2, SORT1, AMOTL1, CSRP1, RP11-1212A22.1, RASSF3, MYH13, ACTL10, LCN6, CYP4B1, SETD7, NOP53, IL4R, QRFP, GLUL, HSPB8, PLIN4, MAOA, ZNF106, ADCY9, CDS2, EEF1A1P33,
ELL2, KLHL21, SAMHD1, C1S, C4A, STAT5B, TENT5B, SPEG, AHNAK2, EEF1A1P6, GPNMB, ADH1B, LNPEP, UBR4, HSPG2, NACC2, MAMDC2, SH3D19, C4orf50, DUSP3, RNF213, DDX39B, WNK1, TMEM129, ZHX3,
SMTN, PDK4, TMEM240, RP11-162P23.2, PPP1R12B, TGFBR2, CACNA1H, MAP3K5, UBE4B, DNHD1, SORBS2, KLHL10, ITGA7, SYNPO2, RP11-554L12.2, A4GALT, IP6K3, IRAG1, BLTP3A, IGF2R, ZNF75A, CXCR1, RP11-568G11.4, MYZAP, FSD2,
LLNLF-173C4.1, ARRDC4, FYCO1, RP11-10L12.2, LIPN, LTBP1, ARHGAP45, MBNL1, TDRD10, PTGS1, EIF4EBP2, STAT3, TSC22D3, RPS10P3, BRD7P4, RHOB, CNN1, CLIC4, KIF1C, ARHGAP10, PPIHP1, NT5DC3, RP11-680G24.4, DOCK1, PPP1CB,
PYGB, IL6ST, AP5B1, BICD2, OR5C1, RABGGTB, VMP1, SMOC2, CCDC69, EHBP1L1, MED13L, SBNO2, RP11-613E4.5, GPD1L, LPP, AQP1, GFOD1, TAF1D, RP11-719K4.3, RP11-288K12.1, GJA1, FKBP4P1, TMPPE, MAGEA2, XXBAC-BPG181M17.5,
TNXB, RP11-447H19.3, NF1P12, NRXN3, UNC13B, AHNAK, PGM5, CTD-2647E9.1, DAAM2, RP13-36G14.3, MTCO1P14, UBAP2, CHRDL1, DOCK6, GS1-44D20.1, PODN, XXBAC-B562F10.12, ESYT2, GEM, HLF, UPF3AP1, SIAE, SLC25A5P2, ANTXR2, NOP56,
CYP2D6, CILP, GALNT15, GPR156, CAMTA2, CSKMT, AC069368.3, NTN1, KRTAP1-5, TIMP3, RPL14P5, DOCK11, ZBTB47, TEX101, GCOM1, CTIF, JPH2, HTT, FCGR2C, ITPRIP, ACOX1, AFF4, RP11-701H24.9, CLIP1, HMGN4,
SCAND3, IGSF9B, RPL7P21, SPSB1, IL17RC, CBX7, CDC5L, ERRFI1, KLHL42, IL6R, TRO, SIGLEC1, RPL3, CUL9, C22orf23, GNL3, ITPR1, HLA-E, MEDAG, SYNE3, RANBP1, TMEM252, TGFBR1, FOXO3B, USP6NL,
INMT-MINDY4, CASQ2, TMC5, CYP2D7, FLNC, H2AC21, NBEAL2, PPP1R26P1, KMT2D, CD163, DKC1, KMT2C, MYH11, SNHG32, AMBRA1, KDM7A, TTLL11, NOP58, RBMX, KCND3, RP11-514P8.6, FEM1B, RP11-578F21.10, IRAK3, PKD1P1,
ACACB, CTD-3138B18.4, ADCY5, ITGA1, AOC3, MICAL2, PHB2, CDC42BPB, SOD3, ABLIM1, SMYD1, LOC440461, STOM, TRPM2, PCDHGA7, SBF1, NKD1, NTN4, UBAP2L, SFRP5, PRKCH, SNX25P1, DNAJB5, FLNA, HES7

Transcription factor: BCL6 (BCL6 transcription repressor)
